Progressive spastic paraparesis
Homo sapiens, Human Phenotype Ontology gene annotations

Identifier: HP:0007199
Parent terms: is a Spastic paraparesis

Genes with this phenotype in their diseases (7):
- ABCD1 (ATP binding cassette subfamily D member 1): Adrenomyeloneuropathy (ORPHA:139399, very frequent)
- CPT1C (carnitine palmitoyltransferase 1C): Autosomal dominant spastic paraplegia type 73 (ORPHA:444099, frequent)
- FA2H (fatty acid 2-hydroxylase): Fatty acid hydroxylase-associated neurodegeneration (ORPHA:329308, frequent)
- GALC (galactosylceramidase): Adult Krabbe disease (ORPHA:206448, frequent)
- SELENOI (selenoprotein I): Autosomal recessive complex spastic paraplegia due to Kennedy pathway dysfunction (ORPHA:506353, obligate)
- SPG7 (SPG7 matrix AAA peptidase subunit, paraplegin): Primary lateral sclerosis (ORPHA:35689, frequent)
- TBCE (tubulin folding cofactor E): Early-onset progressive encephalopathy-spastic ataxia-distal spinal muscular atrophy syndrome (ORPHA:496756, occasional)
